Compounds and their targets, Probes & Drugs
Organism: Homo sapiens

PD220545: TK1 (biochemical pActivity 4.92)
FMAU: TK1 (biochemical pActivity 6.3)
FIALURIDINE: TK1 (biochemical pActivity 6.44); UL30 (modulator)
PD006936: TK1 (inhibitor)
R-9-(2-hydroxypropyl)adenine: TK1 (inhibitor)
Brivudine monophosphate: TK1 (inhibitor)
S-9-(2-hydroxypropyl)adenine: TK1 (inhibitor); TK (inducer); ADA (inhibitor)
(South)-Methanocarba-Thymidine: TK1 (inhibitor); TK (inhibitor)
PD007919: TK1 (inhibitor); TK (substrate)
dU, 2'-dU: TK1 (inhibitor); TMP1 (inhibitor)
PD179253: TK2 (biochemical pActivity 5.33); DNK (biochemical pActivity 4.5)
PD179252: TK2 (biochemical pActivity 5.6); DNK (biochemical pActivity 4.82); TK (biochemical pActivity 4.5)
Transketolase-IN-4: TKT (biochemical pActivity 5.41)
SU14813: TLK2 (biochemical pActivity 6.06); TLK1 (biochemical pActivity 6.2); RIOK2 (biochemical pActivity 6.85)
PD041921: TLK2 (biochemical pActivity 6.36); CCNE1 (cellular pActivity 6.64); CDK2 (cellular pActivity 6.64)
UNC-CA2-103: TLK2 (biochemical pActivity 7.18)
CU-T12-9: TLR1 (biochemical pActivity 5.28; cellular pActivity 7.26); TLR2 (biochemical pActivity 5.28; cellular pActivity 7.26)
Cu-CPT22: TLR1 (biochemical pActivity 6.24; cellular pActivity 6.39); TLR2 (biochemical pActivity 6.24; cellular pActivity 6.39); TLR6 (biochemical pActivity 5.25)
Diprovocim-X: TLR1 (cellular pActivity 9.85); TLR2 (cellular pActivity 9.85)
DEFOSLIMOD: TLR2 (agonist); TLR4 (agonist)
compound 13 [PMID: 23098072]: TLR2 (agonist; biochemical pActivity 7.6; cellular pActivity 7.47)
Diprovocim: TLR2 (agonist; biochemical pActivity 9.96; cellular pActivity 8.89); TLR1 (cellular pActivity 9.43)
PD128120: TLR2 (biochemical pActivity 5.44; cellular pActivity 8.4)
Pam2CSK4 (trifluoroacetate salt): TLR2 (biochemical pActivity 6.37; cellular pActivity 8.43); TLR6 (cellular pActivity 9.52)
Eudesmic acid: TLR2 (cellular pActivity 4.27)
C29: TLR2 (cellular pActivity 4.42); TLR6 (cellular pActivity 4.42); TLR1 (cellular pActivity 4.71)
PD243181: TLR2 (cellular pActivity 5.58)
SMU127: TLR2 (cellular pActivity 6.26); TLR1 (cellular pActivity 6.26)
VB-201: TLR2 (inhibitor; drug target)
BEVASIRANIB: TLR3 (activator; drug target)
poly(I:C): TLR3 (agonist)
CU-CPT17e: TLR3 (biochemical pActivity 5.32; cellular pActivity 5.32); TLR8 (biochemical pActivity 4.87; cellular pActivity 4.87); TLR9 (biochemical pActivity 5.25; cellular pActivity 5.25)
CU CPT 4a: TLR3 (biochemical pActivity 5.5)
Neoseptin 3: TLR4 (agonist; biochemical pActivity 4.73); LY96 (binding agent)
GSK1795091: TLR4 (agonist; biochemical pActivity 9.77; cellular pActivity 10.39)
CLI-095: TLR4 (biochemical pActivity 8.49; cellular pActivity 7.4)
CRX-526: TLR4 (biochemical pActivity 8.62)
PD121192: TLR4 (cellular pActivity 4.7)
WAY-645655: TLR4 (cellular pActivity 4.78)
PD128509: TLR4 (cellular pActivity 4.79)
